GO term: protein-glutamine gamma-glutamyltransferase activity
Species: Homo sapiens
Database: Gene Ontology annotations
Description: Catalysis of the reaction: L-glutaminyl-[protein] + L-lysyl-[protein] = [protein]-L-lysyl-N(6)-5-L-glutamyl-[protein] + NH4+. This reaction is the formation of the N6-(L-isoglutamyl)-L-lysine isopeptide, resulting in cross-linking polypeptide chains; the gamma-carboxamide groups of peptidyl-glutamine residues act as acyl donors, and the 6-amino-groups of peptidyl-lysine residues act as acceptors, to give intra- and intermolecular N6-(5-glutamyl)lysine cross-links.
Identifier: GO:0003810
Synonyms: fibrinoligase activity; TGase activity; transglutaminase activity
Parent terms: is a aminoacyltransferase activity; is a catalytic activity, acting on a protein
Aspect: molecular function
Evidence codes: EXP inferred from experiment; IBA biological aspect of ancestor; IDA direct assay; IEA electronic annotation; IMP mutant phenotype; ISS sequence or structural similarity; NAS non-traceable author statement; TAS traceable author statement

Genes annotated directly (9):
- EPB42 (erythrocyte membrane protein band 4.2): enables, IEA; IBA
- F13A1 (coagulation factor XIII A chain): enables, IDA PMID:27363989; TAS PMID:2877456; IEA; IBA
- TGM1 (transglutaminase 1): enables, IMP PMID:20663883; IDA (has input IVL) PMID:21282207; EXP PMID:7629111; IDA PMID:7961731; 4 more
- TGM2 (transglutaminase 2): enables, IDA PMID:12506096; IDA PMID:23941696; IMP (has input RAP1GDS1) PMID:24349085; EXP PMID:31991788; 7 more
- TGM3 (transglutaminase 3): enables, EXP PMID:11980702; IDA PMID:12679341; IDA (has input HRNR; has input IVL) PMID:21282207; EXP PMID:27866708; 3 more
- TGM4 (transglutaminase 4): enables, NAS PMID:7916568; IEA; IBA
- TGM5 (transglutaminase 5): enables, TAS PMID:9452468; IEA; IBA
- TGM6 (transglutaminase 6): enables, IDA PMID:23206699; IEA; IBA
- TGM7 (transglutaminase 7): enables, IEA; IBA

Complexes and other annotated entities (1):
- Coagulation factor XIIIa complex: enables, IDA PMID:27363989
